Sertoli Cell Tumor
Homo sapiens, DisGeNET, all sources

UMLS: C0036769
Class: Neoplastic Process

Score 0.3 or more (1):
- DICER1 (dicer 1, ribonuclease III)

Score below 0.1, mostly text-mined (8):
AR, SRY, TNFRSF8, CTNNB1, INHA, SOX9, STK11, WT1
